microRNA set: [3-methyl-2-oxobutanoate dehydrogenase (acetyl-transferring)] kinase activity (GO:0047323)
Species: Mus musculus
Database: miEAA, GO Annotations indirect mature

microRNAs (9):
mmu-miR-122-5p, mmu-miR-1896, mmu-miR-3064-5p, mmu-miR-3085-3p, mmu-miR-3087-3p, mmu-miR-3113-5p, mmu-miR-3470b, mmu-miR-484, mmu-miR-5123
